Vesicular Stomatitis
Rattus norvegicus, Rat Genome Database disease ontology annotations

A viral disease caused by at least two distinct species (serotypes) in the VESICULOVIRUS genus: VESICULAR STOMATITIS INDIANA VIRUS and VESICULAR STOMATITIS NEW JERSEY VIRUS. It is characterized by vesicular eruptions on the ORAL MUCOSA in cattle, horses, pigs, and other animals. In humans, vesicular stomatitis causes an acute influenza-like illness.

Identifier: DOID:9004379
Synonyms: Vesicular Stomatitides
Parent terms: is a Animal Diseases; is a Rhabdoviridae Infections; is a stomatitis
Evidence codes: ISO sequence orthology

Genes annotated directly (3):
- Stat2 (signal transducer and activator of transcription 2): exacerbates, ISO PMID:32759968
- Ripk3 (receptor-interacting serine-threonine kinase 3): ameliorates, ISO PMID:25326752
- Ehmt2 (euchromatic histone lysine methyltransferase 2): ISO from CTD PMID:26418342
